Organism: Homo sapiens
Source: Gene Ontology annotations
Aspect: biological process
Evidence codes: IDA direct assay; IEA electronic annotation; ISS sequence or structural similarity

Genes annotated directly (5):
- DRD2 (dopamine receptor D2): involved in, ISS
- PALM (paralemmin): involved in, IDA PMID:16386234
- PRKCA (protein kinase C alpha): involved in, IDA PMID:20969574; IEA
- PRKCB (protein kinase C beta): involved in, IDA PMID:15347675; IDA PMID:20969574; IEA
- RGS4 (regulator of G protein signaling 4): involved in, IEA

GO term: negative regulation of dopamine receptor signaling pathway
Any process that stops, prevents, or reduces the frequency, rate or extent of dopamine receptor protein signaling pathway activity. A dopamine receptor signaling pathway is the series of molecular signals generated as a consequence of a dopamine receptor binding to one of its physiological ligands.
Identifier: GO:0060160
Synonyms: negative regulation of dopamine receptor signalling pathway
Parent terms: is a negative regulation of G protein-coupled receptor signaling pathway; is a regulation of dopamine receptor signaling pathway
Regulates: negatively regulates G protein-coupled dopamine receptor signaling pathway
